# Spinal Meningioma

Organism: Homo sapiens
Source: Enrichr library GeDiPNet 2023
Set type: genes associated with a disease
Resource: http://gedipnet.bicnirrh.res.in/

Genes (15):
AKT1, ALAD, SMO, MLLT10, PTEN, SMARCB1, SUFU, HES1, NF2, CSTB, BAP1, PDGFB, PGR, CST3, CTSL
